Gene list: ZC3H18
Species: Homo sapiens
Database: Enrichr library huMAP
Set type: proteins that physically interact with the named protein or belong to its complex
Resource: http://proteincomplexes.org/

Genes (18):
- SRSF1 (serine and arginine rich splicing factor 1)
- LUC7L (LUC7 like)
- TRA2B (transformer 2 beta homolog)
- PNN (pinin, desmosome associated protein)
- ACIN1 (apoptotic chromatin condensation inducer 1)
- CWC22 (CWC22 spliceosome associated protein)
- SRSF7 (serine and arginine rich splicing factor 7)
- RBM39 (RNA binding motif protein 39)
- SRSF4 (serine and arginine rich splicing factor 4)
- SRSF6 (serine and arginine rich splicing factor 6)
- PUF60 (poly(U) binding splicing factor 60)
- SRSF11 (serine and arginine rich splicing factor 11)
- SRRM1 (serine and arginine repetitive matrix 1)
- PPIG (peptidylprolyl isomerase G)
- RNPS1 (RNA binding protein with serine rich domain 1)
- SRRM2 (serine/arginine repetitive matrix 2)
- U2AF2 (U2 small nuclear RNA auxiliary factor 2)
- LUC7L3 (LUC7 like 3 pre-mRNA splicing factor)
